Gene set: MP:0005123 increased circulating growth hormone level
Species: Mus musculus
Database: Enrichr library MGI Mammalian Phenotype 2017
Set type: genes associated with a phenotype

Genes (13):
- Adrm1 (adhesion regulating molecule 1 26S proteasome ubiquitin receptor)
- Cort (cortistatin)
- Cpe (carboxypeptidase E)
- Fgf21 (fibroblast growth factor 21)
- Foxa1 (forkhead box A1)
- Hnf1a (HNF1 homeobox A)
- Htr2c (5-hydroxytryptamine (serotonin) receptor 2C)
- Igf1 (insulin-like growth factor 1)
- Lmna (lamin A)
- Mex3c (mex3 RNA binding family member C)
- Sst (somatostatin)
- Stat5b (signal transducer and activator of transcription 5B)
- Zmpste24 (zinc metallopeptidase, STE24)
